Organism: Homo sapiens
Source: ChEA3 tissue library, brain
Content: genes co-expressed with the factor in samples of this tissue

Co-expressed genes (300):
DST, VPS13C, TNIK, HERC1, SACS, LRP1B, WDFY3, TTN, MAP2, MYCBP2, TAOK1, ANK2, ZNF483, LRRC7, MACF1, AKT3, ADGRB3, BIRC6, DGKI, ARHGEF12, CSRNP3, CSMD3, FUT9, RALGAPA1, EPHA6,
AC090625.1, NFAT5, PCDH9, GRIA2, FAT3, NBEA, NRSN1, BLTP1, VPS13D, GRIN2B, SLC8A1, SPTBN1, UBR3, NF1, ARAP2, MYO9A, DYNC1H1, CLASP2, RYR2, LMBRD2, ARHGAP5, DMXL2, SYNE1, ZDBF2, BLOC1S6,
CDKL5, GUCY1A2, KPNA5, ROBO2, TANC2, AKAP11, ZMYM2, TMEM132B, PCNX1, TRIM2, ANKRD36BP2, SMG1P1, RGPD6, MYO5A, CACNA1E, APC, BMPR2, UNC80, ATXN1, CHL1, BTBD8, CSMD1, PDE4DIP, GXYLT1P3, SMG1P3,
NAV3, RYR3, HIPK3, SMG1, VCPIP1, BRAF, AP000769.1, NRXN1, ZNF460, ATP13A4, RABGAP1L, PLCG2, LIFR, RANBP2, ATP8A1, DOCK4, TMOD2, ATP2B1, KALRN, ARHGAP20, ATRNL1, ATP9B, ERBB4, CPEB4, ALMS1,
FAM169A, RIMBP3, DLG2, TMEM45A, FRY, NALCN, NEDD4, NTRK3, PAK3, TULP4, NDUFS1, EPS15, RUFY3, ZNF638, UBR4, KCTD16, DCLK1, KIDINS220, ERC2, SYT16, STXBP5, DMD, RP11-667F9.1, RLIM, ZNF804B,
SCN3A, SCN1A, AKAP6, VPS13A, LYST, HECTD1, MAN2A1, ZNF91, PJA2, RAPGEF2, MED13, RC3H2, PCLO, ARHGAP21, ANK3, KLHL24, SAMD12, TEX47, C4orf50, FAM241A, MDGA2, GABRA4, ADGRL3, FMN1, OPA1,
MAGI2, PDP1, PLCB1, DDX6, FTO, GRIA3, PCM1, STXBP5L, GPR155, KIF1B, WDR74, RELCH, ZYG11B, LRRTM2, LRFN5, GRM5, AFF4, WDR17, KIF5C, HIVEP2, RIMS1, SGIP1, KCNMA1, SULT1B1, TBC1D8B,
SLC38A6, DOP1A, SHC3, AL023806.1, DMXL1, SNTG1, DNAJC10, SLC22A14, RPL39P29, B4GALNT2, SLC4A10, SORBS1, TRIP12, SESN3, ACSL3, USP32, TRPS1, CEP170, RP11-363I22.3, DGKB, UNC79, UBE3A, DZIP3, CACNA2D1, WDPCP,
FRMPD4, CLIP4, RP11-439I14.1, KCNH5, OSBPL8, TTLL7, PTPN11, EML2, PRICKLE2, CACNB4, LONRF2, EXOC6B, LNPEP, PDE4D, SLC1A2, SECISBP2L, HOMER1, SMARCA2, MRTFB, SCN2A, HCFC2, CHD9, ERBIN, CAMSAP2, JAK2,
USP34, PPFIA2, PTK2, MIB1, DNAJB14, OTOGL, CCSER1, SORL1, SCN8A, KCNA4, CPEB2, NEGR1, RASA1, LPGAT1, PEG3, RPAP2, IQCJ, FLRT2, PDE1C, ATM, HYDIN2, CYLD, ASH1L, GRM7, DNAH7,
ITPR2, CPLANE1, CHD6, VPS13B, MDN1, PIKFYVE, DPY19L2P1, FRYL, TMEM182, INPP4B, HECW2, TTC3, SPAG9, TRAK2, USP9X, B3GALT2, SPRED1, DOCK9, TBCEL, CLTC, ZNF106, PIK3R1, TMEM170B, KIAA1328, GABRA2,
PTPN4, CCDC7, RB1CC1, CFAP54, ANKIB1, MYORG, CLSTN2, LSAMP, SNX14, CTB-127M13.1, GPR75, DNM3, HELZ, GOLGB1, KCNH1, SFT2D2, PREX2, NBAS, CCDC88A, NEK10, ROCK2, FOCAD, MATR3, MCF2L2, HUWE1

Transcription factor: ZNF81 (zinc finger protein 81)
